larval DA3 motor neuron
Drosophila melanogaster, Alliance of Genome Resources curated wild-type expression

Larval motor neuron that innervates dorsal acute muscle 3 (muscle 3) via type Ib synapses (Landgraf et al., 1997; Hoang and Chiba, 2001; Meng et al., 2019). It is the fourth-born U neuron, developing from the fifth ganglion mother cell that differentiates from neuroblast NB7-1 (Seroka et al., 2020). It has a monopolar morphology and its dendrites remain ipsilateral (Seroka and Doe, 2019; Meng et al., 2019).

Identifier: FBbt:00110231
Synonyms: MN-DA3 neuron; MN3-Ib; U4 motor neuron; U4 neuron
Parent terms: is a U neuron; is a type Ib motor neuron; is a larval internal muscle motor neuron
Child terms with annotated genes: larval A1-7-innervating DA3 motor neuron (1)

Genes expressed here (5):
- Ten-m (Tenascin major): (wandering third instar larval stage, in situ reporter) PMID:22426000
- eve (even skipped): (embryonic stage 16, immunohistochemistry) PMID:22219354
- run (runt): (embryonic stage 16, immunohistochemistry) PMID:22219354
- grn (grain): (embryonic stage 14, in situ reporter) PMID:16540509; (embryonic stage 13, in situ reporter) PMID:16540509; 1 more
- zfh2 (Zn finger homeodomain 2): (embryonic stage 16, immunohistochemistry) PMID:22219354
